Organism: Danio rerio
Source: Gene Ontology annotations
Aspect: biological process
Evidence codes: IBA biological aspect of ancestor; IEA electronic annotation; IGI genetic interaction; ISS sequence or structural similarity

Genes annotated directly (11):
- efna4 (ephrin A4): involved in, IEA; IBA
- efna2a (ephrin A2a): involved in, IEA; ISS; IBA
- efna5b (ephrin A5b): involved in, IEA; ISS; IBA
- ephb3a (eph receptor B3a): involved in, ISS
- ephb2a (eph receptor B2a): acts upstream of or within, IGI with rasa1a PMID:24837431
- rasa1a (RAS p21 protein activator (GTPase activating protein) 1a): acts upstream of or within, IGI with ephb2a PMID:24837431; IGI with ephb4a PMID:24837431
- ephb4a (eph receptor B4a): acts upstream of or within, IGI with rasa1a PMID:24837431 | involved in, IBA; IEA
- efna3a (ephrin A3a): involved in, IEA; IBA
- ek1 (eph-like kinase 1): involved in, ISS; IEA
- efna5a (ephrin A5a): involved in, IEA; IBA
- efnb2a (ephrin B2a): involved in, IEA; ISS; IBA

Genes annotated directly: involved in, IEA (9):
ephb6, epha7, epha6, epha3, epha4b, ephb3b, epha8, efna2b, epha2b

Genes annotated directly: involved in, IBA (9):
si:dkey-16j16.4 ephb1 anks1b epha4l nck1a ephb2b efnb3a ephb4b nck1b

GO term: ephrin receptor signaling pathway
The series of molecular signals initiated by ephrin binding to its receptor, and ending with the regulation of a downstream cellular process, e.g. transcription.
Identifier: GO:0048013
Synonyms: Eph receptor signaling pathway; Eph receptor signalling pathway
Parent terms: is a cell surface receptor protein tyrosine kinase signaling pathway
